GO term: double-stranded DNA 5'-3' DNA exonuclease activity
Species: Candidozyma auris
Database: Gene Ontology annotations
Description: Catalysis of the sequential cleavage of mononucleotides from a free 5' terminus of a double-stranded DNA molecule.
Identifier: GO:0051908
Synonyms: double-stranded DNA 5'-3' exodeoxyribonuclease activity
Parent terms: is a double-stranded DNA exodeoxyribonuclease activity; is a 5'-3' DNA exonuclease activity
Aspect: molecular function
Evidence codes: IEA electronic annotation

Genes annotated directly (2):
- B9J08_002051: enables, IEA
- B9J08_002569: enables, IEA
